# positive regulation of T cell activation (GO:0050870)

Organism: Rattus norvegicus
Source: miEAA, GO Annotations indirect mature

microRNAs (3):
- rno-miR-1-3p
- rno-miR-190a-5p
- rno-miR-27b-3p
